Gene list: PMC7565380 F3
Species: Homo sapiens
Database: Enrichr library PFOCR Pathways 2023
Study: PMC7565380
Set type: genes read from a pathway figure of a published paper
Resource: https://pfocr.wikipathways.org/

Genes (21):
IGF1R BRCA1 EGFR BAX PTEN BAD CDH1 HIF1A ZNF17 BNIP3 TINCR MTOR ZEB2 CDK3 CD44 CDK12 E2F1 NANOG ZEB1 ERBB2 RPA1
